Organism: Homo sapiens
Source: ChEA3 tissue library, fibroblast
Content: genes co-expressed with the factor in samples of this tissue

Co-expressed genes (300):
ARL4C, PTGES, TMEM59L, PSAP, C4A, TSPAN7, ANGPTL4, QPCT, HEPH, KIFAP3, SELENOP, OLFML2B, STUM, C4B_2, REPS2, FAM13C, IRF8, C11orf96, HOXC12, SULF2, ICAM1, PDZRN3, HLA-A, TGFB3, CREG1,
RSPO3, RASD1, GOLM1, APLP1, CDH23, EGR3, MMP11, GUCY1A1, HAS1, ZFHX3, GASK1B, RNF144A, SPON1, BMP8B, OR8A1, MMP13, COL10A1, HTRA3, XIRP1, LGI2, OR2I1, UBD, TDO2, OR8G3, ACO2,
PNRC1, TPBGL, COL6A5, MAN1C1, FMO1, STXBP1, MFAP2, KIAA1217, TNN, CXXC4, SERPING1, JUN, CEBPB, TNFSF11, CHST15, ATP6V1B2, ZIC5, GAS7, ATF3, NKD2, TSPAN11, FOSB, UBE2QL1, COLEC12, ENPP5,
PKNOX2, FNDC1, BHLHE40, TYMP, SPARCL1, GPNMB, CXCL13, DTX1, SH3PXD2B, CFI, CEBPD, SERPINF1, PDPN, PDZRN4, HSPA7, SELP, MRGPRE, FMOD, NFATC2, LDLRAD4, MMP7, HTRA1, WWTR1, LEF1, BARX1,
OR8G5, GEM, CCN4, ATP6V0A1, GXYLT2, CD74, DNAJB1, TEX101, SLAMF8, ZFP36, GSC, PLCL1, PER1, SYNDIG1, GSG1L, GBP2, LONRF3, COL6A6, CSRNP1, ARHGEF3, HSPA6, JUNB, EPYC, INSRR, PPARGC1A,
GUCY1B1, MORN5, JUND, AC233755.1, CPXM1, NOD2, CTSA, POU3F3, FZD1, PGF, LNX1, SFRP4, PKIA, RCAN2, IGLV3-25, CYP7B1, AEBP1, AXIN2, COL3A1, PDK4, RARB, MAPRE3, CNTFR, NBL1, CCL19,
CYP26B1, PIK3R2, GGT5, LCP2, EPSTI1, CILP, UNC5C, CPE, TAMALIN, SFRP2, DIRAS3, CTSO, XXBAC-BPG181B23.6, RP11-578F21.4, LST1, ELOVL3, TNFSF10, NR4A3, ST3GAL4, ISLR, ODF1, FBXO32, C3, DLL1, RRM2B,
RNF19B, ATPAF1, AC006445.1, CTSF, BSG, C2, HSPA1A, PTGDR, LSAMP, FOXO1, YBX3, LGALS9, ATP6AP1, C11orf97, EGFL6, RGL1, PTGDS, TNFAIP3, GBP5, TSKU, HAPLN4, ARHGAP20, BMP8A, PLXNC1, BCL3,
RARRES1, THBS4, TAP1, C4B, FMO2, AC009014.3, ANGPTL2, PI15, AFAP1L2, ISM1, ALKBH5, PTPRE, ASPN, SPSB1, TMEM95, TMEM127, SPRY1, HLA-C, IGHV4-34, CCR1, EEIG1, CIMAP1B, CX3CL1, ZER1, MEDAG,
C1QTNF6, FAM43B, CCKAR, BHLHE41, MAN1A1, LHX8, WBP2, NR4A1, TSHZ2, CYFIP2, RARRES2, BAALC, CYS1, CXCL9, LRRC32, SP8, SLED1, ENO2, ROR2, RAB3IL1, C2orf69P1, RP11-466P24.5, PLXDC1, PCDH19, SLC22A23,
MXRA5, NRXN2, HLA-B, POR, VCAM1, RP11-203I16.7, PLEKHG1, HCG4, ANTXR1, OR5BE1P, NFATC1, ENPEP, STARD10, BCL2L1, HERC2P11, NKX3-2, F13A1, IGHV5-51, RP11-43P8.2, GLRB, NOMO1, ST3GAL5, RORA, PRKAR1A, CDR1,
LRP3, MIMS2, CENPVL3, XXBAC-BPG116M5.17, RP11-777B9.5, IFI30, HTR2A, TOM1, HEY2, SDK1, IGHD, CHST11, IGLV3-1, NCF4, FBXL21P, SPATA20P1, DNM1, WIPF1, ATP6V0E2, BCL2L11, FAM50A, PTGFRN, CHST7, NSMF, C1R

Transcription factor: MAFB (MAF bZIP transcription factor B)
